Organism: Homo sapiens
Source: DIANA-TarBase v9 (part 2 of 2)

Targets supported by HITS-CLIP, continued:
SNAPC1, SNAPC3, SND1, SNF8, SNRNP48, SNRNP70, SNRPB2, SNRPF, SNTG1, SNX12, SNX13, SNX14, SNX19, SNX2, SNX24, SNX27, SNX30, SNX4, SNX6, SOAT1, SOBP, SOCS2, SOCS4, SOCS7, SOD1,
SORBS1, SORBS2, SORCS1, SORL1, SORT1, SOS1, SOS2, SOSTDC1, SOWAHA, SOWAHC, SOX10, SOX11, SOX2, SP140, SP3, SPAG7, SPAG9, SPART, SPAST, SPATA13, SPATA2, SPCS1, SPEF2, SPG21, SPHK1,
SPIDR, SPINDOC, SPIRE1, SPOCK1, SPOCK3, SPOP, SPOPL, SPRED1, SPRING1, SPRY2, SPRY4, SPRYD3, SPTLC3, SPTSSA, SPTSSB, SQLE, SRD5A1, SREBF2, SREK1, SRF, SRFBP1, SRGAP1, SRGAP2, SRGAP2C, SRGAP3,
SRGN, SRM, SRP14, SRP19, SRP54, SRP72, SRPK2, SRPRA, SRPRB, SRSF1, SRSF11, SRSF12, SRSF5, SRSF9, SS18L1, SS18L2, SSBP1, SSBP3, SSR3, ST18, ST3GAL1, ST3GAL4, ST6GAL2, ST6GALNAC6-1, ST7,
ST7L, ST8SIA2, ST8SIA4, STAC2, STAG1, STAM, STAM2, STAR, STARD3, STAT4, STAT5B, STAU2, STC2, STEEP1, STIL, STIP1, STK10, STK17B, STK24, STK26, STK38L, STOML1, STON2, STOX1, STRAP,
STRN, STT3A, STX12, STX17, STX7, STXBP3, STXBP5L, STXBP6, STYK1, STYX, SUB1, SUCLA2, SUDS3, SUGP2, SUGT1, SULT1B1, SULT4A1, SUMO1, SUN1, SUPT6H, SUPT7L, SURF4, SUSD6, SUV39H2, SUZ12,
SV2A, SV2B, SVEP1, SVIL, SVOP, SWAP70, SYAP1, SYCP2, SYF2, SYN2, SYNDIG1, SYNE1, SYNE2, SYNJ1, SYNJ2, SYNJ2BP, SYNPO, SYNPO2, SYNPR, SYNRG, SYP, SYT13, SYT14, SYT16, SYT2,
SYT4, SYTL5, TAB3, TACC1, TACC2, TAF10, TAF13, TAF15, TAF1B, TAF4B, TAF6L, TARBP1, TARDBP, TARS2, TARS3, TASL, TASOR, TASP1, TBC1D15, TBC1D17, TBC1D19, TBC1D22B, TBC1D23, TBC1D25, TBC1D4,
TBC1D8B, TBC1D9, TBCB, TBCCD1, TBCEL, TBCK, TBL1X, TBXAS1, TC2N, TCEA1, TCEAL1, TCEAL7, TCEAL9, TCERG1, TCF12, TCF7L2, TCIRG1, TCP1, TDP2, TEAD1, TEAD3, TEC, TEFM, TENM2, TENM3,
TENT2, TENT4A, TES, TESK2, TET1, TEX10, TEX2, TEX30, TFAM, TFDP2, TFE3, TFPI2, TFRC, TGDS, TGFB2, TGFBR1, THAP10, THAP2, THAP4, THBS1, THBS2, THNSL2, THOC2, THOC5, THRB,
THSD4, THUMPD1, THUMPD3, TIA1, TIAM2, TICRR, TIFA, TIGD2, TIMCC, TIMM22, TIMMDC1, TIMP1, TIMP3, TIPARP, TIPIN, TJP1, TLCD3A, TLCD4, TLCD5, TLE4, TLL2, TLN2, TLR3, TM2D2, TM4SF18,
TM9SF2, TM9SF4, TMA7, TMBIM1, TMBIM4, TMC4, TMC7, TMCC1, TMCC3, TMCO1, TMCO6, TMED2, TMED5, TMED7-TICAM2, TMED8, TMEFF1, TMEFF2, TMEM101, TMEM108, TMEM117, TMEM121, TMEM121B, TMEM126A, TMEM127, TMEM128,
TMEM131, TMEM131L, TMEM132B, TMEM144, TMEM151B, TMEM154, TMEM161B, TMEM167B, TMEM170A, TMEM178B, TMEM179B, TMEM184B, TMEM185A, TMEM185B, TMEM196, TMEM218, TMEM231, TMEM248, TMEM263, TMEM33, TMEM41B, TMEM45A, TMEM47, TMEM50A, TMEM59,
TMEM65, TMEM87A, TMEM87B, TMEM8B, TMEM97, TMOD1, TMOD2, TMOD3, TMTC1, TMTC2, TMX1, TMX2, TMX2-CTNND1, TMX4, TNFRSF1A, TNFSF15, TNFSF9, TNIK, TNKS2, TNPO1, TNR, TNRC6C, TNS1, TNS3, TNXB,
TOB1, TOGARAM1, TOM1, TOM1L2, TOMM20, TOP2A, TOP2B, TOPBP1, TOPORS, TOR1AIP1, TOR1B, TOX4, TP53BP1, TP53BP2, TP53INP2, TP53RK, TPP2, TPR, TPRG1L, TPST2, TPTEP2-CSNK1E, TRAF3, TRAK2, TRAM1L1, TRAM2,
TRAPPC10, TRAPPC11, TRAPPC3, TRAPPC8, TRAPPC9, TRDN, TRHDE, TRIL, TRIM2, TRIM23, TRIM36, TRIM37, TRIM44, TRIM56, TRIM59-IFT80, TRIM62, TRIM9, TRIO, TRIP11, TRIP12, TRIP6, TRIR, TRMT13, TRMT1L, TRMT2A,
TRNAU1AP, TRPC1, TRPC4AP, TRPM3, TRRAP, TRUB1, TSC1, TSC2, TSC22D1, TSC22D2, TSHZ1, TSLIG2, TSLIG3A, TSNAX, TSPAN13, TSPAN2, TSPYL1, TSPYL4, TTBK2, TTC1, TTC13, TTC14, TTC28, TTC3, TTC39A,
TTC39B, TTC9, TTF2, TTLL5, TTLL7, TTN, TUBB, TUBD1, TUBE1, TUBGCP3, TUBGCP4, TUBGCP5, TUG1, TUSC1, TUT4, TUT7, TVP23B, TWSG1, TXLNG, TXNDC11, TXNDC12, TXNDC15, TXNRD3, TYW1, TYW3,
U2AF2, U2SURP, UACA, UAP1, UAP1L1, UBA1, UBA2, UBA6, UBAP1, UBAP2L, UBE2A, UBE2B, UBE2D1, UBE2E2, UBE2F, UBE2G2, UBE2H, UBE2J1, UBE2K, UBE2Q1, UBE2Q2, UBE2QL1, UBE2R2, UBE2T, UBE2Z,
UBE3C, UBE4B, UBFD1, UBL3, UBL5, UBL7, UBLCP1, UBN1, UBP1, UBQLN1, UBQLN2, UBR1, UBR2, UBR3, UBR5, UBTD2, UBXN2B, UBXN4, UCHL1, UCK2, UFL1, UFM1, UGDH, UGGT1, UGP2,
UMPS, UNC13A, UNC13C, UNC50, UNC5A, UNC5D, UNC80, UNG, UPF1, UPF2, UPF3B, UPP2, UQCRB, UQCRFS1, URB2, USF3, USO1, USP1, USP11, USP14, USP16, USP2, USP21, USP22, USP24,
USP25, USP27X, USP31, USP32, USP36, USP38, USP42, USP45, USP46, USP47, USP48, USP53, USP54, USP6NL, USP9X, USP9Y, USPL1, UTP20, UTP6, UTRN, UTY, UVRAG, VAMP1, VAMP4, VAMP7,
VANGL1, VAPA, VASH2, VAT1L, VAV2, VAV3, VCAN, VCPKMT, VDAC3, VEGFA, VEGFC, VEZF1, VIP, VIRMA, VLDLR, VMA21, VMP1, VPS13A, VPS13B, VPS13D, VPS16, VPS26A, VPS26B, VPS28, VPS29,
VPS33A, VPS36, VPS37A, VPS39, VPS41, VPS4B, VPS50, VPS53, VPS8, VRK2, VSIG10, VSTM2A, VTI1A, VWA5A, VWA8, VWC2L, VWF, WAC, WARS1, WASF1, WASF2, WASHC5, WASL, WBP1L, WBP4,
WDFY2, WDFY3, WDR17, WDR19, WDR26, WDR3, WDR33, WDR35, WDR36, WDR47, WDR5, WDR6, WDR7, WDR70, WDR75, WDR90, WEE1, WIPI1, WLS, WNK3, WNT2B, WNT5A, WRN, WRNIP1, WTAP,
WWP1, WWP2, WWTR1, XAB2, XK, XKR4, XPNPEP3, XPO5, XPO6, XPR1, XRCC5, XRCC6, XRN1, XRN2, XYLT2, YAF2, YAP1, YARS1, YBX1, YBX3, YEATS4, YES1, YIPF3, YIPF5, YIPF6,
YME1L1, YPEL2, YPEL5, YTHDC1, YTHDC2, YTHDF2, YWHAB, YWHAE, YWHAQ, YY2, ZBED1, ZBED8L, ZBTB14, ZBTB16, ZBTB2, ZBTB21, ZBTB24, ZBTB26, ZBTB34, ZBTB37, ZBTB38, ZBTB4, ZBTB43, ZBTB8A, ZC2HC1A,
ZC3H11A, ZC3H13, ZC3H15, ZC3H4, ZC3H6, ZC3H7A, ZC3HAV1, ZCCHC10, ZCCHC24, ZCCHC3, ZCCHC4, ZCCHC8, ZCRB1, ZDBF2, ZDHHC13, ZDHHC14, ZDHHC17, ZDHHC2, ZDHHC21, ZDHHC3, ZDHHC4, ZDHHC6, ZEB2, ZFAND3, ZFAND6,
ZFC3H1, ZFP91, ZFP92, ZFR, ZFTA, ZFY, ZFYVE16, ZFYVE21, ZFYVE26, ZFYVE28, ZHX1-C8orf76, ZHX2, ZIC5, ZKSCAN2, ZMAT2, ZMIZ1, ZMIZ2, ZMYM1, ZMYM2, ZMYM4, ZMYM6, ZMYND11, ZNF100, ZNF106, ZNF12,
ZNF133, ZNF148, ZNF181, ZNF207, ZNF226, ZNF227, ZNF236, ZNF25, ZNF257, ZNF26, ZNF264, ZNF266, ZNF275, ZNF277, ZNF280B, ZNF280D, ZNF281, ZNF283, ZNF286A, ZNF287, ZNF304, ZNF317, ZNF320, ZNF326, ZNF331,
ZNF354C, ZNF382, ZNF385B, ZNF431, ZNF45, ZNF462, ZNF480, ZNF496, ZNF512, ZNF512B, ZNF518B, ZNF521, ZNF527, ZNF536, ZNF567, ZNF584, ZNF585A, ZNF585B, ZNF587, ZNF587B, ZNF597, ZNF607, ZNF608, ZNF609, ZNF618,
ZNF639, ZNF646, ZNF652, ZNF654, ZNF655, ZNF662, ZNF687, ZNF704, ZNF710, ZNF711, ZNF737, ZNF738, ZNF763, ZNF773, ZNF780A, ZNF786, ZNF791, ZNF799, ZNF816, ZNF830, ZNF84, ZNF845, ZNF853, ZNF883, ZNG1A,
ZNHIT6, ZNRF1, ZPR1, ZRANB2, ZRSR2, ZSWIM8, ZUP1, ZW10, ZXDA, ZZEF1, ZZZ3

Targets supported by HITS-CLIP, Luciferase Reporter Assay (1):
NOTCH1

Targets supported by HITS-CLIP, Luciferase Reporter Assay, Microarrays, PAR-CLIP (1):
ATG12

Targets supported by HITS-CLIP, Luciferase Reporter Assay, Microarrays, PAR-CLIP, qCLASH (1):
GNAI2

Targets supported by HITS-CLIP, Luciferase Reporter Assay, PAR-CLIP (3):
- BCL9 (BCL9 transcription coactivator)
- ATG2B (autophagy related 2B)
- SNAI1 (snail family transcriptional repressor 1)

Targets supported by HITS-CLIP, Microarrays (45):
ABCG2, AK4, AMOTL2, AP3S1, ASB2, BAALC, BEX1, BNIP3, CCNF, CD99, EDNRB, ENPP2, EPHA5, FCRLB, FGFBP3, GALNT7, GMPR, GPRIN3, HDAC9, HMCN1, IL1RAPL1, LHX1, LIPG, LPCAT2, NEDD4,
NT5E, PBRM1, PDK1, PEG10, PRRX1, PRUNE2, PXK, REEP3, RGS17, RPS6KA2, SEC23A, SLC35C1, SLC6A15, STOX2, SYNGR3, SYT11, TBPL1, TMEM170B, UGT8, VGF

Targets supported by HITS-CLIP, Microarrays, PAR-CLIP (27):
ATP6V1B2, ZDHHC20, PPP1R18, ABCC10, SMARCD2, TNFSF13B, TMEM181, POGLUT3, IDH1, VAMP3, PIP4K2A, SLC6A6, MZT1, GFPT2, FLVCR1, SLC35D1, PANX1, WIPF1, ELOVL7, HOXA1, TWF1, SLC20A1, FBXO45, PTGFRN, CHMP2B,
GALNT1, ANKRA2

Targets supported by HITS-CLIP, Microarrays, PAR-CLIP, qCLASH (2):
AVL9, SPCS3

Targets supported by HITS-CLIP, PAR-CLIP (1002):
SPTBN2, AGPAT3, BANF1, LRCH1, TNIP1, TXNDC5, CUL5, XPO4, RTL10, SNAPIN, EMP1, ZNF532, ARHGAP5, MAD2L1BP, MCL1, ABCA3, SERPINB9, FST, CSNK1A1, DDHD1, NUP58, OVOL1, TBC1D2B, TBK1, RAB35,
CILK1, SH3GL1, OPA1, CCNT2, SLC25A13, RMND5A, TRAPPC14, RAC1, LCOR, ZNF746, LDLR, GGNBP2, PPIL4, ARFGEF1, ACAT1, WSB1, SLC25A37, PAPOLA, FOXN2, SCAMP1, NUDT3, WDR20, ZNF644, ARL6IP5, SOCS1,
SH2B3, SLC38A7, TAOK1, PLCG1, SSU72, SLC71A2, RPL35A, GNPNAT1, UST, SHISA5, NCKAP1, SMG5, DHX36, SLC25A36, CDH2, MEIS2, KALRN, PICALM, PLAGL2, SNX16, GTF3C4, NCOA7, DDX6, TENT4B, IPO7,
ADAM22, ALG10B, SNX18, OGA, MED13, GTF2A1, ANAPC7, ATP8A1, SRSF6, ILF3, NARS1, PRKAR1A, PPP1CC, GRHL2, UFSP2, DCAF12, DOT1L, MFHAS1, CECR2, MED17, ICMT, PTPRG, PPM1D, SLC35A5, RPS6KC1,
TRAM1, ANKRD50, ZNF449, TASOR2, CAPZA1, GXYLT1, NACA, RAB30, RPTOR, SALL4, HIVEP2, UBE2I, COX10, C1GALT1, TRPM7, PSMA1, WDR43, ARRDC3, DAB2IP, ZMYND8, MTCL2, SETX, TAOK3, PSMD5, SON,
SLITRK4, ORC4, APP, CCDC93, KMT2C, RAP1B, ACTN1, TM4SF1, ARID5B, TXNL1, CNOT9, ZNRF2, PTPRR, PTPRD, PPTC7, SUCO, GTF2E1, HEATR1, UBXN7, KDM2A, NBN, ADAM9, CLOCK, PTBP3, CERK,
CDK2AP1, KBTBD6, PRDM1, INTS3, RRAGA, RAB6A, CHD1, CCDC47, PPIL3, SOCS5, STAC, PTPN14, STXBP5, DUSP8, PGM1, DNMT1, SLC35A3, PSME4, TDG, CDK17, STK39, DCBLD1, TMEM135, RNF122, ZIC2,
ZFX, SF3B4, ARF3, RFX7, ZNF451, USP34, SSX2IP, CCND2, ITGA6, SGCB, DENND1B, RARG, SPEN, NFIX, KCTD10, ERLIN1, HERC2, LRP6, TET2, SCARB2, LAPTM4A, SEPTIN9, PRPF38B, PHTF2, TMEM64,
UGCG, PHC3, IFNAR2, RPL8, TTI1, ENPP4, PITX1, MOB4, ACVR1, HDLBP, RORA, FAM91A1, TIAL1, PEAK1, BRD4, CS, PLEC, CAMK2N1, PDE4B, DIP2C, RTKN2, NCEH1, B4GALT5, TTLL12, CAPRIN1,
TBL1XR1, SMAD5, ZMAT3, AKAP10, AKAP11, PHETA1, BCL10, CEP76, TMEM106B, CNOT2, TMEM168, TCF4, VAT1, ATP6V0A1, AP2A1, USP3, TOP1, OSBPL8, AGPAT5, ZNF516, MAP3K12, AHCY, SLAIN2, TRIM33, MAT2A,
CACHD1, ITGA5, WDR44, TP53INP1, MCTP1, RAD23B, PTAR1, NCBP3, CDC37L1, DYNC1LI2, SPTBN1, NCAPG, GIGYF1, IRF4, MAPK8, DR1, NPLOC4, CCNY, PLPP2, IGF2R, SLC38A1, MMS22L, EMP2, PRRC2C, VEZT,
PIGN, IL1A, ICE2, PSMB1, PRDX4, PCF11, HNRNPA0, THAP12, PRRG1, DSG2, CLPTM1, GUF1, ESRP1, PLEKHA3, QNG1, PBX3, AFF1, XPO7, WNK1, GATA3, BTBD7, MYLIP, RNF11, FAT1, MYBL2,
SNW1, MARF1, KPNA6, PABPC1, ZFHX4, USP15, DNM2, RNF103, SF3B1, RTKN, MYO1C, TAX1BP1, IKZF2, ANKRD52, CLP1, SAMD8, SNX10, DCAF10, HUWE1, CHKA, N4BP2, MLEC, RAB5IF, NACC2, PKN2,
NRIP1, ARHGAP11A, MYH9, RNF139, MTREX, NUP153, RERE, YWHAG, PLBD2, TRPS1, DYRK1A, DEGS1, CSNK1G3, ZNF24, AASDHPPT, ZRANB1, GTF3C1, ZNF827, WDR11, KIF11, NRP1, FN1, KNL1, TRERF1, GNL1,
GUCD1, BAZ1B, RGS1, ELOVL5, DICER1, QRICH1, H2AC13, TECPR1, BAZ2B, ZC3H12C, OSER1, MDM2, BRWD3, EIF4EBP2, EML4, CCNE2, ZFP1, MIOS, ZYG11B, UHMK1, DNAJC13, STC1, FNDC3A, ENC1, BAG4,
NONO, UBE4A, KMT2A, STARD7, CPEB4, XBP1, ELAVL2, PROSER1, RNF138, MTDH, CPT1A, CYB561, STRN4, PPP2R2A, ZC3H18, CTNND1, CNIH1, PPP1CB, TENT5C, BRD1, TIMP2, CASK, PSMB2, SEC31A, ADNP,
SOX9, POLR1A, SOX4, CELF1, WBP2, ZBTB5, SMURF2, SNX33, RO60, DCPH1, PLCL1, MMD, GAREM1, GOLGA1, FOXA1, BBX, RBSN, RNF19A, ACAP2, STX6, AP1S2, FSTL5, CTDSPL2, ASNS, TPI1,
RCOR1, S100A10, DMTF1, RICTOR, TRIAP1, SYNCRIP, SIAH2, SNRPB, MAPK6, ALDH1A3, LRRC8D, STX2, PSAT1, ZBTB33, UBAP2, CDC73, FAM217B, GNS, SPTAN1, VKORC1L1, CLDND1, SELENOF, CTPS1, CCND1, PPIG,
SCYL2, RASA2, VPS54, VDAC1, BRWD1, CNBP, NUFIP2, SELENOT, NR1D2, FANCL, NFATC2IP, UBE2V2, SYPL1, UBE2W, CEP350, STT3B, YY1, BCL9L, SRSF2, CZIB, BAZ2A, RNMT, CDYL2, OAS2, DUSP7,
RNF44, IRF2BP2, MMGT1, YEATS2, ZBTB11, LMNB1, MIER1, DIPK1A, FLNA, ZBTB41, MTA1, ATP5F1B, TMEM245, EXOSC10, DYNC2I2, CHD2, PGK1, FYRD1, GFM1, DSEL, TOMM40, LIMS1, SP8, LARP1, PPM1A,
DPP8, SMAP1, KLF6, WDR1, ARPP19, CD2AP, RNF125, STEAP1, NHLRC2, PGM3, TRIM27, LAMC1, ALDH9A1, CHD4, ZBTB20, CDK2, PAG1, GJA1, MYO1D, ZSWIM6, MKRN2, HNRNPA1, ZCCHC14, POLQ, RGS16,
PPP3CC, IRS2, UBE3A, UBR4, ATP2B1, GOLGA8A, PDE12, HNRNPD, S100PBP, FASN, LIFR, XPO1, ZBTB44, NCAPH, NEIL3, H6PD, SDC2, MTURN, DESI2, EOGT, MAT2B, CRYZ, TGFBRAP1, MED31, DTL,
SH3PXD2A, AARS1, ENPP5, RCBTB1, ATL2, CARS1, KIAA1671, THRAP3, ITSN1, PPP2CB, MBNL1, BRD8, ALG9, ARFIP1, NOP58, NAP1L2, CMTR2, EAF1, DHX40, ATXN1L, ARCN1, PPP1R12B, SLC39A6, GOLM1, BLTP3B,
TPM4, RAPGEF2, PTGES2, EDEM3, PPP1R2, OXR1, RAD21, CCNK, STX16, MAP3K1, RHEB, DDI2, E2F5, PDIK1L, UBE2N, PMP22, CEMIP2, BTBD10, ATP13A1, TMED7, NFX1, BPTF, ADAM10, MAPRE1, NFIB,
KLHL29, DCP1A, HOOK3, CSNK1G1, NAA50, CALM1, UBAC1, TRIM71, BRD3, SAAL1, MYO10, MSI2, NACC1, TXLNA, ZBED4, ARHGAP12, RAB11FIP1, LNX2, MDM4, EEIG2, FKBP1A, CDK13, SAMD4A, TTYH3, PPP1R12A,
VAPB, MED13L, MPRIP, SAMHD1, GEMIN4, JUNB, ADO, COA4, ZFP36L2, FIGNL1, EZH2, TNRC6B, SP4, GSK3B, MYO5A, CUX1, SESN3, TGIF2, MIER3, CEP120, SEC61A2, NECAP1, LAPTM4B, YOD1, GLCCI1,
RAB7A, CDK12, PDCD10, UBE2G1, PIEZO2, ATF6, SMC3, NUDT21, NCOA3, SSR4, CAMSAP1, TBC1D10B, RAB23, ID1, DDX5, RYBP, TMED10, SLC16A14, EIF4A3, SPIN1, MLLT10, PCM1, PLEKHM3, FOXK1, PRRC2A,
MTMR12, KCMF1, ASXL2, ZNF367, ZBTB35, LATS2, SNX29, XPOT, ABL1, SEC24A, SLC38A2, TNKS, ZHX1, NEDD4L, VIM, ZBED6, PSMD1, SEMA4C, SUPT16H, ATXN10, H2BC9, PREP, PCGF3, NOL6, TADA2A,
FYCO1, WDR13, ZNF292, ZYX, TMPO, JDP2, E2F4, GNA13, CAND1, BABAM1, SLITRK5, LRIG1, CCNB2, E2F7, CACUL1, H2AZ2, MLXIP, DBT, EDC3, LATS1, KCTD3, ALDH2, NCOA6, ZBTB10, TBC1D1,
JAK1, METAP1, TFDP1, ERCC6L2, ATP2A2, AFF4, CKAP5, SLK, PKM, EIF2AK1, GOLGB1, CCDC117, SOCS3, ZBTB18, FAM168A, LIMA1, KIF1B, GLUL, EIF2B1, NSD1, GRK3, SRP68, RNF213, SPIN4, PRP4K,
RNF168, USP37, EIF4E, TM9SF3, NTAQ1, HNRNPAB, ZBTB6, EFNA3, ENOPH1, PATL1, CALM2, PXN, CDK6, SIKE1, KPNB1, ITPK1, PDE7A, OBI1, GLO1, SFXN1, SS18, PRKAB1, ORC2, RC3H2, ANKRD44,
DCAF7, SP1, PNISR, TANC2, PAWR, ERO1A, EPHA3, OTUD6B, NIN, SERPINE1, UNKL, CNNM4, FAM168B, OSMR, ZDHHC5, SMAD7, POU2F1, ASCC3, NAPB, PTEN, NUS1, TNFRSF21, PRTG, ANKRD17, HIPK2,
AKIRIN1, POLR2M, HNRNPDL, GNG12, ARHGAP35, ZNF460, LYST, WDFY1, PRPF40A, GART, VTA1, TET3, ZNF121, FGL2, CMIP, SLC30A1, CDCA7, PPP3CB, CNOT6, CTNNB1, C5orf24, LCLAT1, XIAP, NFAT5, FAM43A,
MIGA2, PSMD14, CUL2, UBE2O, QSER1, NMD3, ZNF426, DOCK4, SSH2, ZNF507, KRAS, P2RY1, C21orf91, DTD2, MTR, TMX3, ARL5B, RHOA, MAN1A2, NHSL3, USP5, ARID4A, PSMD2, RNF157, SC5D,
LPGAT1, ZBTB7A, PRKDC, TTC17, TIGAR, ZFHX3, KLHL20, EEF1A1, MIA3, BNIP2, ARL4A, LSM14B, GRAMD1A, FRYL, DENND11, USP8, TMTC3, ATXN1, TRIM28, ASH1L, PPP6C, SRSF7, NDFIP2, STRN3, EXTL2,
ANLN, CBLL1, MRPS23, RNF41, OAZ2, UBE2D3, STIM2, MAML1, PMAIP1, CCDC97, CHRM3, CELF3, DDX24, MEF2A, CCHCR1, RRM2B, PPP1R3B, KIF3A, RBM26, IBTK, BCLAF1, NDUFS5, SRRM2, SRSF10, MLLT6,
ZFYVE9, DHPS, HDAC5, HYCC2, SKI, WASF3, ZNF680, ABHD2, NOL11, SMG1, DHX29, ELK3, RIC1, FER, SLC7A11, CTDNEP1, AAK1, ZC3H14, HACD3, ZNF805, TRAP1, LRRC42, INTS6, DLL4, DAG1,
TOMM70, NFYB, GRHL1, HIPK1, PPFIA3, YWHAZ, SSB, YTHDF3, AR, PRPF8, WASHC4, MAP3K7, ZNF180, BRD10, BMP2K, CANX, LOC128125822, CD164, LIN9, RBM5, EXO1, ARL8A, DCTN6, HECTD1, APLP2,
SELENON, SMC2, NCOA2, CD46, KLF10, ZXDB, GMEB2, FAM111B, HCFC2, PSMD8, SBNO1, FZD3, RBM8A, ABCC5, GALNT2, PLIN3, CAMTA2, FAM120A, SAR1B, RREB1, VCP, ARID1A, IKZF5, SNX3, OSBPL3,
PRRC1, HAPSTR1, ANXA7, LNPEP, SEPTIN7, RAB8A, M6PR, NFXL1, CDC20, B4GALT6, ANKRD11, TANK, DCTN4, FOXP1, PIP5K1A, WAPL, SYBU, ELFN2, TULP4, SNTB1, FNIP2, TXNRD1, C5orf15, SLC12A6, STAU1,
WDR48, API5

Targets supported by HITS-CLIP, PAR-CLIP, TRAP (1):
MYC

Targets supported by HITS-CLIP, PAR-CLIP, qCLASH (36):
- TMF1 (TATA element modulatory factor 1)
- CLTC (clathrin heavy chain)
- FAF2 (Fas associated factor family member 2)
- PANK3 (pantothenate kinase 3)
- SCD (stearoyl-CoA desaturase)
- SPPL3 (signal peptide peptidase like 3)
- FUS (FUS DNA/RNA binding protein)
- MT-ND1 (mitochondrially encoded NADH dehydrogenase 1)
- MACF1 (microtubule actin crosslinking factor 1)
- PPP3CA (protein phosphatase 3 catalytic subunit alpha)
- LIN7C (lin-7 cell polarity scaffold C)
- ZSCAN29 (zinc finger and SCAN domain containing 29)
- PLA2G12A (phospholipase A2 group XIIA)
- GPR157 (G protein-coupled receptor 157)
- TNFRSF10B (TNF receptor superfamily member 10b)
- TNPO3 (transportin 3)
- HIGD2A (HIG1 hypoxia inducible domain family member 2A)
- VPS13C (vacuolar protein sorting 13 homolog C)
- SH3RF1 (SH3 domain containing ring finger 1)
- ASPH (aspartate beta-hydroxylase)
- DCBLD2 (discoidin, CUB and LCCL domain containing 2)
- SKIL (SKI like proto-oncogene)
- RHOBTB3 (Rho related BTB domain containing 3)
- PPARGC1B (PPARG coactivator 1 beta)
- FOSL2 (FOS like 2, AP-1 transcription factor subunit)
- MT-CO1 (mitochondrially encoded cytochrome c oxidase I)
- MARCKS (myristoylated alanine rich protein kinase C substrate)
- DDIT4 (DNA damage inducible transcript 4)
- UBN2 (ubinuclein 2)
- NET1 (neuroepithelial cell transforming 1)
- DCUN1D1 (defective in cullin neddylation 1 domain containing 1)
- FNIP1 (folliculin interacting protein 1)
- LMBR1L (limb development membrane protein 1 like)
- CCDC71L (coiled-coil domain containing 71 like)
- SNTB2 (syntrophin beta 2)
- IER5 (immediate early response 5)

Targets supported by HITS-CLIP, qCLASH (52):
- ACTR2 (actin related protein 2)
- APMAP (adipocyte plasma membrane associated protein)
- ARIH1 (ariadne RBR E3 ubiquitin protein ligase 1)
- ASAP2 (ArfGAP with SH3 domain, ankyrin repeat and PH domain 2)
- BLTP3A (bridge-like lipid transfer protein family member 3A)
- BTF3 (basic transcription factor 3)
- CARNMT1 (carnosine N-methyltransferase 1)
- CLCF1 (cardiotrophin like cytokine factor 1)
- CLMP (CXADR like cell adhesion molecule)
- CMAS (cytidine monophosphate N-acetylneuraminic acid synthetase)
- COPS2 (COP9 signalosome subunit 2)
- DCUN1D4 (defective in cullin neddylation 1 domain containing 4)
- DDX21 (DExD-box helicase 21)
- DGKH (diacylglycerol kinase eta)
- DPY19L1 (dpy-19 like C-mannosyltransferase 1)
- ECPAS (Ecm29 proteasome adaptor and scaffold)
- EFR3A (EFR3 homolog A)
- EIF2S3 (eukaryotic translation initiation factor 2 subunit gamma)
- EIF4A2 (eukaryotic translation initiation factor 4A2)
- EIF4B (eukaryotic translation initiation factor 4B)
- ELL (elongation factor for RNA polymerase II)
- EPAS1 (endothelial PAS domain protein 1)
- EPHB2 (EPH receptor B2)
- ERMP1 (endoplasmic reticulum metallopeptidase 1)
- FBL (fibrillarin rRNA 2'-O-methyltransferase)
- GABARAPL1 (GABA type A receptor associated protein like 1)
- IRS1 (insulin receptor substrate 1)
- ITGB3 (integrin subunit beta 3)
- LIF (LIF interleukin 6 family cytokine)
- LRP11 (LDL receptor related protein 11)
- LRRK1 (leucine rich repeat kinase 1)
- MAGI1 (membrane associated guanylate kinase, WW and PDZ domain containing 1)
- MTCL1 (microtubule crosslinking factor 1)
- NDUFA6 (NADH:ubiquinone oxidoreductase subunit A6)
- NPC1 (NPC intracellular cholesterol transporter 1)
- PLCG2 (phospholipase C gamma 2)
- PLK2 (polo like kinase 2)
- PRPF19 (pre-mRNA processing factor 19)
- PTPA (protein phosphatase 2 phosphatase activator)
- RABL6 (RAB, member RAS oncogene family like 6)
- RHEBL1 (RHEB like 1)
- RHOB (ras homolog family member B)
- RPLP0 (ribosomal protein lateral stalk subunit P0)
- SLC7A5 (solute carrier family 7 member 5)
- SMU1 (SMU1 DNA replication regulator and spliceosomal factor)
- SSH1 (slingshot protein phosphatase 1)
- TGFBR2 (transforming growth factor beta receptor 2)
- TIMM17A (translocase of inner mitochondrial membrane 17A)
- USP7 (ubiquitin specific peptidase 7)
- VCPIP1 (valosin containing protein interacting protein 1)
- VHL (von Hippel-Lindau tumor suppressor)
- ZNF141 (zinc finger protein 141)

Targets supported by Luciferase Reporter Assay (2):
ATG5 HSPA5

Targets supported by Luciferase Reporter Assay, Microarrays (1):
- BNIP3L (BCL2 interacting protein 3 like)

Targets supported by Luciferase Reporter Assay, Western Blot (1):
RUNX2

Targets supported by Microarrays (76):
- AKR1B10 (aldo-keto reductase family 1 member B10)
- ALDH1A1 (aldehyde dehydrogenase 1 family member A1)
- ALDOC (aldolase, fructose-bisphosphate C)
- ARC (activity regulated cytoskeleton associated protein)
- ARL9 (ARF like GTPase 9)
- ART3 (ADP-ribosyltransferase 3 (inactive))
- ATP6V1E2 (ATPase H+ transporting V1 subunit E2)
- AVEN (apoptosis and caspase activation inhibitor)
- C5orf47 (chromosome 5 open reading frame 47)
- CALHM6 (calcium homeostasis modulator family member 6)
- CCL17 (C-C motif chemokine ligand 17)
- CCN3 (cellular communication network factor 3)
- CCNA1 (cyclin A1)
- CD200 (CD200 molecule)
- CTSK (cathepsin K)
- CXCL8 (C-X-C motif chemokine ligand 8)
- CYB5R2 (cytochrome b5 reductase 2)
- DCAF4L1 (DDB1 and CUL4 associated factor 4 like 1)
- DGKI (diacylglycerol kinase iota)
- DIPK1C (divergent protein kinase domain 1C)
- DNASE2B (deoxyribonuclease 2 beta)
- DRAXIN (dorsal inhibitory axon guidance protein)
- EID3 (EP300 interacting inhibitor of differentiation 3)
- EML2-AS1 (EML2 antisense RNA 1)
- ENO2 (enolase 2)
- ERVMER34-1 (endogenous retrovirus group MER34 member 1, envelope)
- EVI2A (ecotropic viral integration site 2A)
- EVI2B (ecotropic viral integration site 2B)
- FAM81A (family with sequence similarity 81 member A)
- FAP (fibroblast activation protein alpha)
- FBLN1 (fibulin 1)
- FERMT3 (FERM domain containing kindlin 3)
- FRMD4A (FERM domain containing 4A)
- G0S2 (G0/G1 switch 2)
- GDPD3 (glycerophosphodiester phosphodiesterase domain containing 3)
- GLDC (glycine decarboxylase)
- GM2A (ganglioside GM2 activator)
- GPR146 (G protein-coupled receptor 146)
- GRB14 (growth factor receptor bound protein 14)
- HOXB8 (homeobox B8)
- HPCAL1 (hippocalcin like 1)
- HPSE (heparanase)
- IL24 (interleukin 24)
- ITGA4 (integrin subunit alpha 4)
- KRT12 (keratin 12)
- KRTAP19-1 (keratin associated protein 19-1)
- MITF (melanocyte inducing transcription factor)
- MME (membrane metalloendopeptidase)
- MMP1 (matrix metallopeptidase 1)
- MORC1 (MORC family CW-type zinc finger 1)
- MRAP2 (melanocortin 2 receptor accessory protein 2)
- PDP2 (pyruvate dehydrogenase phosphatase catalytic subunit 2)
- PNLIPRP3 (pancreatic lipase related protein 3)
- PPEF1 (protein phosphatase with EF-hand domain 1)
- PPFIA4 (PPFI scaffold protein A4)
- PPY (pancreatic polypeptide)
- PRDM7 (PR/SET domain 7)
- PROCR (protein C receptor)
- PTPRT (protein tyrosine phosphatase receptor type T)
- RBM20 (RNA binding motif protein 20)
- SAP30 (Sin3A associated protein 30)
- SEMA3C (semaphorin 3C)
- SERPINB2 (serpin family B member 2)
- SGCE (sarcoglycan epsilon)
- SH2D1B (SH2 domain containing 1B)
- SLAMF1 (signaling lymphocytic activation molecule family member 1)
- SLC26A6 (solute carrier family 26 member 6)
- SLC6A8 (solute carrier family 6 member 8)
- SPAG4 (sperm associated antigen 4)
- STON1 (stonin 1)
- TCN1 (transcobalamin 1)
- TDRD3 (tudor domain containing 3)
- TNC (tenascin C)
- TPPP (tubulin polymerization promoting protein)
- TRABD2A (TraB domain containing 2A)
- ZP1 (zona pellucida glycoprotein 1)

Targets supported by Microarrays, PAR-CLIP (6):
ALG10 GNPDA1 LIN28B NEFL RTN4R SBF1

Targets supported by Microarrays, Western Blot (1):
- MGMT (O-6-methylguanine-DNA methyltransferase)

Targets supported by PAR-CLIP (455):
AC022137.3, ACOX1, ACTA1, ACTB, ACTR1A, ADAM19, ADM, ADRB2, AHNAK, AHR, AKAP12, AKT2, AKT3, ALDH6A1, ALG1, AMPD1, ANAPC5, ANO1, ANXA11, AOC2, AP2M1, APEH, AREL1, ARFIP2, ARHGEF2,
ARIH2, ARL4C, ARNT, ASB6, ATF5, ATOSA, ATP1B1, ATP2B4, AZIN1, BACH1, BCL3, BCLAF3, BIRC3, BIRC5, BIVM-ERCC5, BLM, BLOC1S6, BOD1, BTG2, C19orf47, C1orf198, C1QBP, C2CD2, C6orf89, C8orf33,
CACNB2, CAMK2D, CAPRIN2, CAPZA2, CASP2, CAV2, CBFB, CCAR2, CCDC14, CCDC43, CCM2, CCT3, CCT7, CD44, CD9, CDCP1, CDH7, CDK4, CENPB, CEP170B, CFL1, CHCHD3, CHRNA7, CHST2, CHST3,
CHTF8, CIZ1, CKS2, CLDN12, CLK4, CLNS1A, CLUH, COBL, COG6, COIL, COPS4, COQ4, COX6C, CPAP, CRK, CRTAP, CSAD, CSNK2A2, CSPG4, CTDSP1, CYB5B, CYB5R3, CYP4F11, DAP3, DDB2,
DDX3X, DEPDC5, DHCR7, DKC1, DNAJA2, DNAJC9, DOCK3, DOCK8, DONSON, DYNLT1, EIF3D, EIF4G1, ELOVL1, ELP5, ENO1, ENSG00000198211, ENSG00000241489, ENSG00000260272, ENSG00000286268, EPHA2, ERMAP, ETV3, EXOSC6, EXPH5, FBXL3,
FBXO10, FBXO34, FBXW5, FERRY3, FGF18, FHIP2A, FLNB, FLOT2, FOXRED1, FXR1, GANC, GATM, GCLC, GCNT3, GET3, GNB1, GOLGA8B, GPATCH3, GPR63, GSTM4, GTF2E2, H3-3B, H3C10, HBS1L, HDAC4,
HDIP1, HEPHL1, HMGN5, HNRNPF, HNRNPL, HSP90AB1, HSPA8, HTATIP2, HYCC1, HYOU1, IFNGR2, INPP5D, IPO9, ISCU, IST1, KCNK5, KDM6B, KIAA1586, KIAA1958, KLF3, KLF8, KLHL28, KLHL36, KLK6, KMT2D,
KMT2E, KRT8, KYAT1, L1CAM, L3MBTL3, LAMA1, LAMP2, LEMD2, LIMK2, LMNB2, LONP2, LRP10, LRRC57, LRRC8C, LRRFIP1, LSM1, LSM12, LSM14A, LSR, MANF, MAU2, MAVS, MCCC2, MCF2L, MED25,
MED30, MED6, MEOX2, METTL21A, METTL23, MEX3A, MEX3C, MGAT3, MIEF1, MINK1, MKI67, MKRN3, MLH3, MLLT11, MOB1B, MPDU1, MPZL3, MRPL18, MRPL19, MRPL52, MRPS15, MRPS21, MRPS33, MTBP, MTRR,
MYDGF, MYO5B, MYSM1, NAB2, NABP2, NCAPG2, NDEL1, NDUFA10, NDUFA12, NDUFS2, NGRN, NIPAL1, NMNAT1, NOL7, NQO1, NR4A1, NR4A2, NRG1, NSMF, NXT1, OPTN, OSBP, OTUD4, PABIR1, PAF1,
PAFAH1B2, PAN2, PARN, PCDH10, PCNA, PDE4DIP, PDP1, PEDS1, PEDS1-UBE2V1, PFN2, PHACTR2, PHF19, PHGDH, PIF1, PIK3CD, PIP4P1, PLCL2, PLPP3, PLSCR3, PMEPA1, PNKD, POLDIP3, POP1, PPAN-P2RY11, PPARGC1A,
PPP2R1B, PPP3R1, PPRC1, PRELID3B, PRKAR2A, PROM2, PRSS56, PSMC5, PSMC6, PSMD4, PTPN1, PTPN23, PTPRJ, PTPRS, PURB, PUS10, RAB14, RAB18, RAB38, RAD51AP1, RARS2, RASGRP3, RBBP6, RCSD1, RDX,
REEP4, REEP5, RELCH, RER1, REST, RFC4, RILPL2, RIMS3, RIPOR1, RNF216, RNF38, RPL27A, RPL37A, RPL38, RPL5, RPRD1B, RPS11, RPS12, RPS20, RUNX1, RWDD1, S1PR3, SACK1H, SCARB1, SCFD2,
SDHD, SELENOH, SEMA3A, SEMA6B, SEPTIN3, SERTAD2, SFN, SGK3, SH3PXD2B, SHC1, SHCBP1, SHLD3, SIGMAR1, SIX1, SLC25A12, SLC25A44, SLC27A3, SLC35F2, SLC39A10, SLC39A7, SLC6A9, SMAD3, SMARCB1, SMDT1, SMIM7,
SMUG1, SNAPC5, SNIP1, SNRK, SPRED2, SRCAP, SRPK1, SSBP2, STAG2, STAMBP, STARD4, STAT2, STAT3, STK35, STK38, STMP1, STRIP1, SUPT5H, SV2C, SYVN1, SZRD1, TACSTD2, TBCD, TBCE, TCF20,
TFCP2, THAP5, THAP6, THRA, TICAM1, TIPRL, TJAP1, TLK1, TLR1, TMBIM6, TMED9, TMEM123, TMEM201, TMEM203, TMEM242, TMEM41A, TMEM68, TNFRSF10D, TNRC6A, TOB2, TOR1AIP2, TOR3A, TPRKB, TPX2, TRAPPC6B,
TRIM59, TRIQK, TRMT1, TSC22D3, TSEN15, TSPAN3, TTLL4, TXNL4A, UBE3B, UCHL3, UNC119, UQCRC2, URGCP, USH1G, USP12, USP49, UTP23, VASH1, VEPH1, VMA12, VOPP1, VPS37B, VTI1B, WARS2, WDHD1,
WDR24, WDR5B, WDR82, WHAMM, WNT7B, YARS2, YTHDF1, ZBTB17, ZBTB25, ZBTB47, ZDHHC18, ZDHHC9, ZFAND1, ZFP36L1, ZGRF1, ZNF22, ZNF267, ZNF318, ZNF503, ZNF559, ZNF573, ZNF664, ZNF678, ZNF718, ZNF726,
ZNF740, ZNF768, ZSCAN12, ZSCAN25, ZSWIM5

Targets supported by PAR-CLIP, qCLASH (2):
- HMGB3 (high mobility group box 3)
- JUN (Jun proto-oncogene, AP-1 transcription factor subunit)

Targets supported by Western Blot, qPCR (1):
GPR78

Targets supported by qCLASH (50):
AKR1B1, ARPC4, BAX, CACNG8, CBL, CCDC9B, CMTM7, CTAGE4, CTC1, CXCL5, DAZAP2, DPP4, ENSG00000167807, ENSG00000254673, ENSG00000259522, EPHB4, FTSJ3, H1-3, H2BC7, H4C3, HELZ2, HIC1, INTS14, KDM3B, KRT80,
LSM4, MRPL15, MT-ATP6, MT-CO2, MT-CO3, MT-ND2, MT-ND4, MT-ND5, PGAM1, PGAM4, PLA2G4F, PMPCB, PPP1R9B, PSMD13, RPL19, RPRD2, RPS18, RPS2, RPS3A, SELENOS, SLC15A2, TMEM256-PLSCR3, TMEM43, TUBA1B, UFD1

microRNA: hsa-miR-30d-5p
